Gene set: ZNF629 human tf ARCHS4 coexpression
Species: Homo sapiens
Database: Enrichr library ARCHS4 TFs Coexp
Set type: genes whose expression correlates most with the named gene across public RNA-seq samples
Resource: http://amp.pharm.mssm.edu/archs4

Genes (299):
DVL3, FOXP4, GTF2I, DCTN1, AKT1, OBSL1, SUPT6H, B4GALNT4, ZNF219, UBQLN4, TAOK2, NLGN2, GALNT2, PES1, TRIM28, ACIN1, POLDIP2, NOC2L, AC027682.1, SRCAP, SNRNP200, EPHB4, MTCL2, AKT1S1, PTMS,
URB2, YAP1, CLUH, FOXC1, NOP9, MAZ, ZNF512B, TEAD1, PTBP1, PRRC2A, BAG6, SF3B3, TBC1D16, RPTOR, PIP5K1A, TM7SF2, NUCKS1, MEGF8, NACC1, TRAF7, FKBP10, RPL7AP15, PLXNA1, LINC02693, SH3GL1,
PLCG1, ATP2A2, GPR107, ZC3H7B, B4GALT2, CUL7, ZNF205, FSCN1, P3H3, CDT1, NCOR2, KDM4A, KHSRP, DYNC1H1, IRAK1, TMEM132A, MAML1, ZNF282, DLG5, U2AF2, BRD2, RP11-84A14.6, ZBTB45P2, MARK4, ARHGAP39,
LRP3, CIC, RP11-494K3.2, SMAD6, NDST1, MTOR, SMO, FAM168B, IPO4, ATN1, FAM171A2, UBALD1, RNF40, MBD3, PTPRU, ZMYND19, PDPR, GNRH1, ZFTA, ARFGAP1, TSPAN9, EXOC7, CARM1, TRRAP, YBX1,
SETD1A, KLHL17, HCFC1, IRS4, LARP1, ZNF703, CHD8, DDR1, CD276, GPRIN1, TICRR, NOMO2, DVL1, AGAP1, PELP1, GANAB, STUB1, KLHL15, SPINDOC, HNRNPUL1, FOXK2, KDM5C, SENP3, RAD23B, HNRNPL,
PRRC2B, ZNF664, SCAF1, HDLBP, UBE2M, RUSC1, UBQLN1, PCGF3, ZBTB12, TNPO2, PINK1, RAC3, NOMO1, EIF3B, MFN2, HS6ST1, RAI1, INCENP, DYNLL2, PRPF8, SMARCA4, SREBF2, MTA1, KLC2, DDB1,
NFE2L1, EEF2, EDC4, ARHGDIA, ATXN7L3, ATF4, WIZ, PIP4K2B, UBFD1, SLC39A7, ATAD3A, MAP4, MAP7D1, CHD4, CSNK1D, PIK3R2, PTPA, SHISAL1, ZNF777, ZNF768, LZTR1, NEO1, CNIH2, MCM3AP, COMMD2,
CDC42BPB, EIF4G1, MLLT1, SELENON, RABL6, DAG1, GPSM1, GOLGA2P7, BCAR1, IRF2BP1, RP11-434D12.1, PPDPF, AP3D1, PRPF19, RP6-24A23.6, MANEAL, TTYH3, BLTP2, PPP1R26, CNOT12, TENM3, TCAF1, PSMD3, JPT2, POLR1A,
DIRAS1, SSRP1, GNB1, IGF2BP1, PRR12, AGAP3, HDGF, CUEDC1, UPF1, HNRNPAB, RIPOR1, BCOR, LLGL1, CNOT3, KIF1C, INTS1, PCBP2, ARHGAP35, GCN1, STRN4, SNX33, ICMT, ABL1, CENPB, FBXW11P1,
LSM14B, HUWE1, DAZAP1, PLXNB2, RECQL4, RHBDF1, SIX5, RP11-275F13.3, NEURL4, LMNB2, IPO7, SCRIB, CEP170B, MYBBP1A, FBXL19, CCDC85C, ZNF598, NELFB, PTOV1, SMG5, PRKACA, LRFN4, AC093724.2, CDK16, PTK7,
ANO8, DHCR7, OR2C3, GPC1, KPNB1, MLEC, DLGAP4, TMEM184B, ANKRD52, SPEN, AMOTL1, KCTD15, INPPL1, PTPRS, TEAD3, UBA1, CTB-50L17.10, RP11-409C19.2, DBN1, FASN, ZNF646, CDC42EP1, DIDO1, LSS, GLIS2,
GSK3A, UBTD1, SMARCD1, DPYSL3, TBC1D9B, CTIF, ERF, MPRIP, GTF3C1, GBF1, CELSR2, EPB41L1, GTF3C4, ILF3, LZTS2, SLC4A2, NT5DC2, NSD2, LRRC59, SEC16A, MDC1, MRGBP, ARHGEF17, SKI
